Organism: Homo sapiens
Source: DSigDB
Evidence: PubChem bioassay activity

Targets (4):
- AR (androgen receptor): Potency 17.2889 uM; Ratio Potency (uM) 17.2889 uM; Ratio Potency (uM) 24.5412 uM; Potency 31.6228 uM
- ESR1 (estrogen receptor 1): Potency 48.3109 uM; ER Potency (uM) 54.2058 uM
- NR1H4 (nuclear receptor subfamily 1 group H member 4): Potency 34.6654 uM
- PPARG (peroxisome proliferator activated receptor gamma)

Compound: LACTOFEN
